Organism: Rattus norvegicus
Source: Rat Genome Database disease ontology annotations
Evidence codes: ISO sequence orthology

Genes annotated directly (1):
- Cep290 (centrosomal protein 290): ISO PMID:17898177

Further genes annotated to more specific terms (1):
Ndnf

Disease: Congenital Anosmia
Identifier: DOID:9000378
Synonyms: ANIC; Isolated congenital anosmia
Parent terms: is a Anosmia
Child terms with annotated genes: Hypogonadotropic Hypogonadism 25 with Anosmia (1)
